# periampullary adenocarcinoma

Organism: Homo sapiens
Source: Harmonizome dataset DISEASES Text-mining Gene-Disease Association Evidence Scores
Set type: disease
Association: gene-disease associations from automated text-mining of biomedical literature
Measurement: association by text-mining

Genes (7):
- PIGR (polymeric immunoglobulin receptor)
- MGP (matrix Gla protein)
- CDKN1B (cyclin dependent kinase inhibitor 1B)
- ZNF135 (zinc finger protein 135)
- BAX (BCL2 associated X, apoptosis regulator)
- CCND1 (cyclin D1)
- F2 (coagulation factor II, thrombin)
